Organism: Homo sapiens
Source: Harmonizome dataset GO Biological Process Annotations 2023
Set type: biological process
Association: gene-biological process associations from curated gene annotations
Measurement: association by literature curation

Genes (12):
- FCN3 (ficolin 3)
- KAT2B (lysine acetyltransferase 2B)
- NRDE2 (NRDE-2, necessary for RNA interference, domain containing)
- NUDT16 (nudix hydrolase 16)
- PTBP1 (polypyrimidine tract binding protein 1)
- PTBP2 (polypyrimidine tract binding protein 2)
- PTBP3 (polypyrimidine tract binding protein 3)
- RPS13 (ribosomal protein S13)
- RPS26 (ribosomal protein S26)
- SHQ1 (SHQ1, H/ACA ribonucleoprotein assembly factor)
- TMBIM6 (transmembrane BAX inhibitor motif containing 6)
- ZC3H10 (zinc finger CCCH-type containing 10)

Gene set: negative regulation of RNA metabolic process
Any process that stops, prevents, or reduces the frequency, rate or extent of the chemical reactions and pathways involving RNA. (Gene Ontology, GO_0051253)
Link: http://amigo.geneontology.org/amigo/term/GO_0051253
